# TG(20:4(8Z,11Z,14Z,17Z)/18:0/22:5(7Z,10Z,13Z,16Z,19Z))

Organism: Homo sapiens
Source: Harmonizome dataset HMDB Metabolites of Enzymes
Set type: metabolite
Association: protein-metabolite associations by manual literature curation
Measurement: association by literature curation

Genes (34):
- PNLIP (pancreatic lipase)
- CPT1B (carnitine palmitoyltransferase 1B)
- CPT1A (carnitine palmitoyltransferase 1A)
- APOE (apolipoprotein E)
- PNPLA4 (patatin like domain 4, phospholipase and triacylglycerol lipase)
- LIPE (lipase E, hormone sensitive type)
- SLC27A1 (solute carrier family 27 member 1)
- APOC3 (apolipoprotein C3)
- APOA1 (apolipoprotein A1)
- CPT2 (carnitine palmitoyltransferase 2)
- LIPC (lipase C, hepatic type)
- DGAT1 (diacylglycerol O-acyltransferase 1)
- APOA4 (apolipoprotein A4)
- LPL (lipoprotein lipase)
- MOGAT3 (monoacylglycerol O-acyltransferase 3)
- CEL (carboxyl ester lipase)
- LIPF (lipase F, gastric type)
- MGLL (monoglyceride lipase)
- MOGAT2 (monoacylglycerol O-acyltransferase 2)
- CD36 (CD36 molecule (CD36 blood group))
- PNLIPRP1 (pancreatic lipase related protein 1)
- MTTP (microsomal triglyceride transfer protein)
- P4HB (prolyl 4-hydroxylase subunit beta)
- PNLIPRP2 (pancreatic lipase related protein 2 (gene/pseudogene))
- CETP (cholesteryl ester transfer protein)
- DGAT2 (diacylglycerol O-acyltransferase 2)
- APOB (apolipoprotein B)
- APOA5 (apolipoprotein A5)
- LIPG (lipase G, endothelial type)
- LIPA (lipase A, lysosomal acid type)
- MOGAT1 (monoacylglycerol O-acyltransferase 1)
- CES1 (carboxylesterase 1)
- PNPLA3 (patatin like domain 3, 1-acylglycerol-3-phosphate O-acyltransferase)
- PLB1 (phospholipase B1)

Link: http://www.hmdb.ca/metabolites/HMDB55553
